# 3MC syndrome ORPHA:293843

Organism: Homo sapiens
Source: Enrichr library Orphanet Augmented 2021
Set type: genes associated with a disease
Resource: http://www.orphadata.org/

Genes (101):
RELN, SVEP1, F13B, C8A, SLC22A7, LBP, DMGDH, TM6SF2, COL1A2, CFHR2, APOA5, CFHR5, ADH1A, FCN3, AGXT2, ANGPTL2, PDGFRA, FGA, LAMA4, COL14A1, ABCG5, ABCA8, KCNJ8, MASP1, C1S,
AGT, SLC38A4, AMBP, DLC1, SLC2A2, OLFML1, BMPER, AGTR1, RARRES2, ABCG8, COL3A1, VTN, SMLR1, BGN, ADAMTS2, HABP2, C7, BHMT, C8B, CYP4A22, APCS, SERPINA4, COLEC11, FZD4, RGN,
ADGRL4, C9, CRP, ACOT12, SLC17A2, MBL2, ITIH3, CYP3A7, C3P1, F9, HAO1, CYP4A11, PAH, ELN, LPA, ASPN, PLG, SERPINA7, OIT3, IGF2, CXCL12, GC, MYLK, ADH1B, APOC3,
PTH1R, KNG1, FAM180A, DCN, ITGA1, ECM2, HPR, APOB, ANGPTL3, PAMR1, ADH4, F10, BHMT2, CHRM2, LUM, C1QTNF5, GDF2, AFM, COLEC10, UGT2B4, HAO2, C6, F11, CPN2, PON1,
TCF21
